Organism: Homo sapiens
Source: Harmonizome dataset TargetScan Predicted Conserved microRNA Targets
Set type: microRNA
Association: target gene-microRNA associations predicted using conserved miRNA seed sequences
Measurement: association by computational motif search

Genes (156):
NLGN4Y, TMEFF2, NLGN4X, TWF1, ITM2B, PRPF40A, TMBIM1, ACSL6, PALS2, DIP2A, POLK, CILK1, SKAP2, PITX2, B3GALNT2, OSBPL6, ANXA7, SLC6A8, TRPS1, KCNIP4, TET3, MICU1, ZCCHC8, HOXB9, MIMS1,
SAP30L, RPS6KA3, SALL1, ERC1, CYB5B, RBFOX1, ARNT, SLC24A2, CUX1, GRIA1, CREB5, GALNT7, TSHZ2, OPCML, SLITRK3, IREB2, GFPT1, IRF2BP2, MIER1, VSTM2A, FZD2, SMARCE1, DIDO1, PTCH1, MED13,
UBE2H, DBN1, TIMP3, PCDH10, IER5L, NSFL1C, PMP2, TNRC6B, PPFIA1, APBB1, ESYT2, SSBP2, MPRIP, GPATCH8, PRTG, APBA2, NLGN1, TCF3, NSD2, FOXP2, FNDC3A, KCNE3, SDHC, DCDC1, FZD1,
CALD1, B3GNT9, PPP1CB, NR3C1, CYP26B1, TBC1D8B, SGTB, AFF4, NOTCH2, PDCD6IP, TP53INP1, SOX7, SYT1, SATB1, CCDC88A, MYCBP, TRIP11, HNRNPU, PDS5A, CNBP, CDH2, GLUD1, KBTBD8, ABI3BP, RSU1,
WLS, KCNJ3, UNC13C, LRP6, LMO4, RBPMS, ADGRL4, ZC3H14, AP3D1, APCDD1L, PPM1K, SMAD2, IFT70A, FGF14, GPBP1L1, SLC30A7, CENPP, TXLNG, GPRIN3, SYT4, SATB2, ZFHX4, DIP2C, ITSN1, YAF2,
CCSER1, TMEM260, PHF21B, NOL4L, MAML3, DICER1, POLR2F, EIF2S1, ITCH, EBF1, SAMTOR, LSM14A, PDE4D, EXOC5, FOXK2, PHC3, SPRED1, HYCC2, SHANK2, CNOT6L, GABRB3, SLC38A1, SYNCRIP, SNX1, ATF7,
PTGR3, CBX5, APBB2, THRB, RUNX1T1, RPS6KA6

Gene list: hsa-miR-3689f
Link: http://www.targetscan.org/cgi-bin/targetscan/vert_70/targetscan.cgi?mirg=hsa-miR-3689f
